YWHAH
Homo sapiens, Harmonizome dataset Pathway Commons Protein-Protein Interactions

tyrosine 3-monooxygenase/tryptophan 5-monooxygenase activation protein, eta. This gene product belongs to the 14-3-3 family of proteins which mediate signal transduction by binding to phosphoserine-containing proteins. This highly conserved protein family is found in both plants and mammals, and this protein is 99% identical to the mouse, rat and bovine orthologs. This gene contains a 7 bp repeat sequence in its 5' UTR, and changes in the number of this repeat have been associated with early-onset schizophrenia and psychotic bipolar disorder. [provided by RefSeq, Jun 2009] (NCBI Entrez Gene Database, 7533)

Link: http://www.ncbi.nlm.nih.gov/gene/7533
Set type: interacting protein
Association: protein-protein associations from low-throughput or high-throughput protein-protein interaction data
Measurement: association by data aggregation

Genes (1384):
ALDH18A1, QKI, IRS1, KCTD20, HNRNPD, AMOTL2, MCMBP, ATP5F1A, BCL9L, NRF1, OLA1, CRLF3, NDUFA9, TSNAX, HDAC5, GALE, CDK14, ITGA4, STUB1, MPDZ, NADK, ANKRD18A, ARHGEF6, UBA52, DIMT1,
RPL22, MCM3, ELAVL1, H1-5, CAD, RNPS1, NDUFS2, RPL6, TTC28, PELP1, HNRNPA0, PPM1H, MAPK1, KIRREL1, SNRPB, MEX3D, PSME3, MOV10, SH3KBP1, BAG3, LARP1, CEP164, CEP250, NDUFA5, HSPH1,
H2BC11, LARS1, SMARCD1, PCM1, SLC25A13, GAPVD1, EXO1, ECH1, NUCLEOLIN, PLEKHA5, HNRNPUL1, MDM4, SRSF1, RPL5, TMPO, MRPS6, SFN, NONO, EIF5, FGD6, PHC1, PPFIBP1, NCOA3, RPL27A, PRKCB,
REEP4, SAG, PHC3, BCAR1, GSN, PTPN14, RBBP6, ILF3, SH2D5, PPID, RPN1, SF3B1, TK1, AKAP8L, RAB10, H3C2, EIF5A2, ARR3, GALK1, RPL13A, PKM, WDHD1, MARK1, RPS26, TPM1,
ASAP1, GMPS, CLASP2, ARHGAP20, MEF2C, DHRS2, EDC3, CSNK1G3, OSBPL3, SDF2, FBXW5, MYO1E, TANC2, CTNNB1, MAP2, CAPZA2, PLK1, RIMS1, IGF2BP1, PHC2, DHX30, CNOT1, RFC2, PHGDH, STK38,
PSMA6, ARAP1, SNRPA, TLN1, WDR20, MAP4, ACTN4, PDHB, RAF1, HNRNPH1, TAF1, SRRM2, C1orf35, PSMD11, SUB1, ANXA1, TSG101, PPP3CC, KRT10, MATR3, RPS15, MAP3K2, RAB5C, MRPS23, TIPIN,
RPLP0, IRS2, ERCC6, H1-4, HSPA4L, EEF1A1, PALS2, FLNA, AKR1C1, POLR2C, H2AC1, RPL13, MAP4K3, NDUFS3, RPS10, APOBEC3C, MYH1, SCOC, EEF1A2, H1-3, SLC3A2, TMOD3, NAPA, AP3B1, FLOT1,
SDHA, MAP2K2, GIGYF2, BCR, SRP14, UBB, MTCL2, OGT, RAB7A, CLIC1, SACK1D, MAGOH, ING1, IGF2BP2, GDI2, SERBP1, POLR1G, TMEM33, YES1, PCNA, PI4KB, LEO1, AGAP3, CBX4, HIRA,
AP3D1, PTPN11, SOS1, CSNK1D, TNFAIP3, ACTR3, TRIM21, RALGPS2, COL11A2, GNAI3, NAA10, PIP4K2C, COPRS, DNM2, FEN1, RPL7, MED1, PTCH2, HNRNPK, FYTTD1, TTN, DDX47, WDR6, HACD3, SORBS2,
ARHGEF1, RPL31, RAN, HMGB3, PDCD7, IRS4, TKT, MRPL13, RPN2, MAP4K5, USP9X, PSMG1, PKP2, RPL10A, CALD1, ASAP2, PDCD2, PRKAB1, REPS2, PRKAA2, PRMT1, SUPT16H, ULK2, STAMBP, DHX15,
SPINDOC, VASP, NHERF2, KHDRBS1, NAF1, H2BC21, NCK1, MAST2, POLR1C, ALDH1B1, PTH1R, HARS1, DYNLL1, SPTAN1, AIMP2, EPB41L3, UBXN1, CYLD, GAB2, PPP2R1A, PIP4K2A, E2F1, MPP1, SNAP23, DNAJB1,
RAPGEF2, PFKP, LUZP1, HMMR, PRPS2, VPS35, DGKG, MKI67, RPL12, KRT31, CCDC158, USP54, STK4, ARRB1, VANGL1, VIPAS39, NAV1, EEF1B2, TBC1D4, COMT, PAICS, G6PD, BAG2, EIF4H, ARRB2,
CYFIP2, FER, CDK3, MAP2K1, UBE2N, TUBA4A, BAG5, FKBP4, SMARCC2, PSMB3, SUCLG2, UTP18, ACTB, TSC1, CALML3, ZNF546, PYCR3, EPB41L2, AP3S1, DOCK5, RPS7, SACK1H, GOPC, PIK3C2B, MYH2,
CSNK1A1L, ZNF384, MAPK3, PPFIA1, TPH1, LRFN4, SCML1, SAXO6, ARHGAP12, EIF5B, PCGF6, CCDC85C, STK3, KCTD17, NAE1, TRIM33, GP1BA, TGM2, CNN2, RPS6, RPS20, PALS1, GTPBP4, PDLIM5, SLC25A5,
SIK3, PMPCA, RPS2, SRRM1, CDC25C, TTYH2, TEX15, RBMS1, EIF3K, TEC, AMPD2, TET2, STAM, CUL4A, WDR26, RPL14, NRIP1, CLTC, NF2, EEF2, SF3A3, CYFIP1, GAPDH, ANXA2, TNIP3,
SEC22B, PAK2, CHD7, CALU, RTKN, LATS2, VPS33B, SEC23B, PTGES3, RPL15, TBC1D1, TAF2, RPL4, RASAL2, NEDD4L, SIRPA, CRTC2, TBC1D5, RBFA, CACNA1S, NEK1, PIK3R2, ATP5F1C, ZYX, RPL29,
MOB1A, MPRIP, SAMSN1, H2BC12L, NOL8, SPRR2E, WASL, TARDBP, PPP2R2B, MARK3, HNRNPU, PGK1, ZFP36, ERCC4, EPB41, STK11, ESR2, FBXL16, DYNC1H1, PRMT5, F7, RPS19, TJP2, RALY, NOP58,
TBL1XR1, ARHGAP21, CDK18, ESYT2, SETX, SACS, LCP1, RPS24, RPS15A, DNM3, MEX3C, WDR48, VPS26A, SSRP1, SAMD4A, SRSF9, VPS28, MAGED2, PRPF19, APLP1, SSB, NUP205, HDAC1, CLNS1A, CTNNAL1,
PPP1CC, ITGA5, GID8, RANBP2, SEC24C, BOLA2, PLCG1, PDIA4, NISCH, ABLIM1, TTLL12, PIK3C2A, SNRNP70, RPL18, RPLP2, PRKCA, ARPC5L, KCNH2, RPL11, ODR4, SET, H2AZ2, HNRNPDL, NACA, ARHGEF2,
HNRNPH2, PPP1R12A, FUS, DLD, H1-10, MYC, RNF17, TPM4, DDX6, RAP1B, ERLIN2, MYH3, RPS11, KHDRBS2, ILK, DDX3X, EIF2A, LSR, HSPA12A, RCC2, HSPA1L, USP8, CSRP1, NDUFV2, CLSPN,
PPP5C, BBS9, ATG13, RING1, SPIN3, STIP1, PML, WDR77, CAPZA1, CNKSR2, GAR1, GLDC, AMOTL1, NAPG, CTNNA1, SORBS1, PIMREG, H2AX, CDKN1B, GSTO1, U2AF1, CAP1, RBBP7, PHKB, ROCK1,
ACTN2, TBL1X, IPO4, POLR1F, TBC1D22B, MDH2, TUBA8, SNCAIP, ZFP36L2, ZC3H18, STON2, CDK17, ABL1, PPM1A, PIP4K2B, CAND1, MYH10, CRTC1, TPD52L1, KRT18, KIDINS220, RPL26, SPIN1, ERRFI1, MYH9,
RAD1, ACACB, RPS17, RICTOR, SIPA1L3, ABCF1, ARID1B, PLA2G12A, CSN2, LSM12, HSPA4, PIK3R3, PABPC3, NDUFA2, PPP6R3, PRPSAP2, MACF1, GAB1, CDC42, CPM, RAP2B, DDX18, MDN1, PTBP3, MAPRE1,
MCM2, ATP5IF1, FLOT2, ZBTB17, CBL, PARD6G, NRCAM, HERC1, CPNE1, BANK1, TLX2, XRCC5, VIM, WIPF1, KANK1, PARD6B, TRAP1, WIPF2, DCAF7, TRIP11, CHRNA4, XIRP1, AKT1S1, ACTN3, DYNLL2,
RSU1, RIF1, PUF60, TUBB4A, SF3B2, FAM27E3, NOLC1, H1-0, NR3C1, ACIN1, EMD, RASSF2, WDR3, AR, KRT5, MYH13, JUN, RAB11FIP2, PHF5A, TCF20, MYL6, KANK2, SCN1A, STXBP3, MYO1C,
PARD6A, SH3PXD2B, LMNB1, ST13, SF3A1, DPY30, CDC25B, NAP1L4, DGKE, VARS1, SNCA, KCNK15, DENND1A, RAD17, CELF2, NCKIPSD, SSBP3, CCDC77, CAMK2D, FN3KRP, YBX1, PTBP2, ENKD1, RBBP4, RBM10,
CAMSAP3, UBE2R2, USP4, MRPL38, H3-3A, P4HA2, CREBBP, ZCCHC8, TEAD3, RPL30, TFRC, EIF4G2, HMGA1, RPS8, MSH6, PSMD13, HMGB2, TUBB4B, LRCH2, RPH3A, EPS15, PKN2, FRMD6, CSNK1A1, P4HA1,
NOP10, YTHDF2, LLGL1, CUL2, IPO9, GLRX3, CKAP4, HSPA8, GCN1, LRRC47, GAREM2, XRCC6, NCOA1, NAA15, PTPN13, YBX3, SAFB2, HMGB1, CPVL, PAFAH1B1, SMCHD1, KARS1, SRI, ACTBL2, RBM12,
MSN, RPL23, DIAPH3, SNTB2, CAPNS1, THRA, H1-1, ARL2, SURF2, FBXO3, CFL1, PPP2R5D, SSBP1, MYLK2, SHROOM2, SKP2, RUVBL2, CDK16, FRG1, PFKL, RAB11FIP1, BMI1, GRIA4, MAPK7, STOM,
RPS3, POTEKP, RTCB, TUBB2A, COPB1, HDAC3, OBSL1, KLC3, SACK1B, RBM4, RAB1A, POLR1B, ACTA2, H2BC17, FLII, PRKCZ, MAX, SDC3, AHNAK, RCN1, STXBP4, PSMC6, SF3B3, RPS3A, VCL,
CCDC6, S100A8, NCBP2, NCOR2, COPE, SH3RF1, AP2B1, IMPDH2, GRIP1, UBR5, PABPC1, NPEPPS, CELF1, PRDX3, FRS2, RPS23, PICALM, PDCD10, HNRNPC, HNRNPR, YWHAZ, FASN, THRAP3, ITGB1, ADAM22,
GAREM1, PRKAR1A, CADM1, SUMO3, LIMK1, NOP56, RPS25, BLTP3B, EIF2AK4, DIAPH1, SMG1, VAMP8, MRTO4, NAT10, EIF2B4, EFTUD2, RPS13, LRRFIP2, NCOR1, PIK3CB, KCNAB1, DMTN, GIGYF1, CPSF7, PDZD11,
KRT1, ARHGEF28, IQCB1, RPS9, GREM1, AP3M1, DCXR, OAT, HTATSF1, PRDX6, KCNK3, EGFR, FTSJ1, NPM1, SLC25A6, CLTA, PTPN18, PIAS2, SRC, PIK3R1, NCKAP1, NAP1L1, BAIAP2, DKC1, TBCB,
SEPTIN2, PSTPIP2, WBP2, KLC1, IDH3A, NCBP1, RPLP1, SNRPE, SNX18, MST1R, RNH1, PATJ, MRPS28, ANKRD28, TRIM28, HDAC7, TIMELESS, SLC2A4, PIK3AP1, TUBA1C, SRGAP2, LRRK2, ACOT13, ACTA1, GPRASP2,
FDFT1, UBE2M, BCLAF1, NCOA2, KIF13B, SH3RF3, HDAC4, PRKAG1, RANBP1, CHEK1, RABEP1, SND1, H2BC5, CTPS1, MYH7, UBE2L3, CLTB, CKAP5, HLTF, CWC27, FAM53C, RAD51AP1, ESYT1, DNM1, MRPS34,
GSS, CSNK2B, MARK2, MYO18A, LDHB, EIF4B, PPP2R1B, FOXO3, KIF26A, CHUK, AXIN1, PTMA, PDIA6, DPF2, NUP62, KIF1C, H1-6, ARID1A, LRP4, DTNA, ATRIP, DDX1, SH3PXD2A, NUP210, RPL35,
CCT2, ERI2, PARD3, HNRNPA2B1, WIPF3, ITGAV, RBM14, SCRIB, ATP6V1B2, NARF, DDB1, GSTK1, AP2M1, SAFB, LBR, RFC5, IQGAP1, SRSF3, BROX, R3HDM2, MYCBP, SLAIN2, TUBG1, PSMB2, RPL24,
H1-2, HNRNPA3, RASSF8, C1QBP, RPL3, PSMA5, CEP170B, RPL27, NELFB, ARF6, SMAP2, GARRE1, WNK1, CUL5, TUBA3C, MTA2, BANF1, HNRNPF, RPL23A, H2AC13, BIN1, GPATCH8, DCAF1, POLR1E, P4HB,
BAG6, ACTG1, CCT4, CUL1, FKBP5, XPO1, PDCD5, RANBP9, RND3, RAB35, GLUD1, ATP5F1B, LRRC59, LYAR, CWC22, NUP50, PAFAH1B2, PPP2R2A, ENY2, DOCK4, SAR1A, PRKN, PPP2CA, BZW2, FLNB,
MYH11, RAB11B, HSD17B4, CNGA3, AP2A1, KIF5B, HBS1L, PRKD2, EIF3F, MRPL15, FBL, ERH, PIN1, TP53BP1, BTRC, RFC3, GPRASP1, EPS15L1, INPPL1, DES, SEPTIN9, LASP1, FBXW4, SIPA1, RPL8,
CDK13, SAV1, KLC4, DACT1, NHP2, PPM1B, XPC, MCM6, CBX3, TRPV4, TEAD1, SLC25A1, SYNJ1, DNAJA2, ACTG2, PSMG2, DAB2, HBB, AKT1, CEP85L, SCYL2, SNRPD3, MAP3K3, HGS, MYL12A,
TUBB6, ARPC4, TFAM, TAF15, ACLY, PPP1CA, CBLB, VCP, H2AC21, TBK1, HRAS, CDK2, RFC4, LRBA, DOCK7, RPA2, RGS3, CORO1C, ZRANB2, PSMA2, MYL6B, CDC42EP1, PDAP1, TRMT2A, RNPC3,
SNRPD1, ALDOA, CERT1, RPL36, HSPA5, DFFA, WDR44, TCOF1, FERMT2, NUP153, LAGE3, CTNND1, TUBB3, TUBB, C11orf58, PFKFB3, CAPZB, HDAC2, SNX27, POLR1A, KLC2, LATS1, SUPT5H, KIAA1671, KRT2,
VAV3, RPS14, DOCK11, PARP8, CREB1, HSPA1B, KPNB1, HSP90AA1, PTPRJ, PPP1R9B, SMARCA4, AARS1, LONP1, YWHAQ, CSNK1G2, RPL35A, R3HDM1, RPS16, NRAS, REM1, RAE1, CAMKK1, ZW10, RCC1, CUL4B,
UNC45A, PCYT2, ALB, USP43, CGN, BAD, GART, MAP3K5, GSK3B, ERP44, FERMT3, OTUD4, HNRNPM, TAB1, RAD9A, CSNK1E, DBN1, ARHGEF4, AMOT, BACH1, HSPA9, LETM1, PRPF4, IGF2BP3, IGF2R,
SCN3A, PFKFB2, FAM234B, PNMA1, RAC1, ALDH9A1, ARAF, PPP2R2D, EIF2B2, CENPF, TPM3, USP42, NUMA1, SEC61B, KIF1B, CUL7, DOCK6, KLHL40, ALYREF, CCDC88A, DGKZ, CTTN, CTSB, MEX3B, LMNA,
RANGAP1, SNRPD2, NEDD8, DENND4C, SRM, PSMB1, PHB1, FUCA1, MCM5, HSPB1, GIPC1, H4C6, SETD1A, MAGI3, MAST3, SYNCRIP, DNAJA3, CSNK1G1, FRMD5, RCN2, ATAD3A, TOPBP1, AASDHPPT, DCD, PRKACA,
EPB41L1, PI4KA, BMP2K, ZMAT5, CLPB, ESR1, ECPAS, YAP1, PHLDB2, USP46, TTC9C, MTMR12, PLEC, PIAS1, PTBP1, PAK4, YWHAE, FBXW11, UTRN, CDK7, IQGAP3, SHROOM3, APC, EIF2S3, PNN,
RAPGEF6, HSP90AB1, USP7, NARS1, RPL7A, DNAJA1, RADIL, SF1, MCM4, LIMA1, TENT4A, RPL28, ISOC1, PSMB5, PRKAB2, ARHGEF17, ALDH7A1, SNW1, RPL21, RTRAF, AP2A2, KRT17, YWHAB, ARPC3, SNU13,
VAPA, CORO1B, RIMS2, KIAA0930, EIF3B, SUMO2, RNF41, LIN7C, PDPK1, UBFD1, LGALS1, CRTC3, PPP2CB, MYL3, YWHAG, RAB11FIP5, PRKAA1, SARS2, SPTBN1, CAPN1, EPN1, PA2G4, PDLIM7, PPIH, CALM1,
GRB2, KRT8, HNRNPA1, TIAM1, TGIF2LY, HUS1, TSC2, HSPG2, SAP18, CD2AP, TP53BP2, HUNK, HADHA, PLOD1, CLASP1, SHC1, PABPC4, PIK3CA, PPP3R1, SKP1, LMO7, TPR, ANAPC5, KIF23, IDI1,
RRP36, RPS4X, ELMO2, ADGRV1, REEP1, CCT5, GIT1, PRKAG2, WWC1, ANAPC1, PHLPP2, IPO5, AFDN, GBF1, TUBA1A, CROCC, TRIM32, SUGP2, PDHA1, NCK2, DENND4A, LNX2, CUL3, CEP170, RPA1,
PRKCI, PUM1, PCMTD2, KPNA2, NF1, FSCN1, PNMA2, STX4, UBC, CACYBP, TARS1, USP12, KSR1, CSK, CCNT1, KIF11, CCT6A, RNF2, ENO1, PCGF2, NECAP2, MAP1B, ATR, NDUFS1, NUP155,
MTREX, BRAF, EMG1, AGER, FN1, ACACA, PTPN12, QARS, PHLPP1, APPL1, SNRNP48, CPA1, SFPQ, CAMSAP2, KCNK9, NELFA, USP39, CSNK2A2, MLLT3, CSNK2A1, USP15, LRP1B, PRP4K, TMTC2, EIF4A1,
CDC37, NKTR, PLEKHA7, CLIC5, RB1CC1, HYOU1, ANP32B, PGAM5, LDHA, CDC14A, UPF1, FAU, FARSB, STAMBPL1, SHKBP1, CPSF6, TBC1D22A, SMC3, SAMD4B, MYL12B, OPTN, CLIC2, KRAS, EIF4E2, MAGED1,
SOS2, FAM110B, MYL4, DMWD, G3BP2, PJA2, MARK4, MYBBP1A, PRPF3
